Disease: X-linked congenital hydrocephalus
Species: Xenopus tropicalis
Database: Alliance of Genome Resources disease annotations
Description: A congenital hydrocephalus that has material basis in homozygous mutation in the L1CAM gene on chromosome Xq28. Additional features include stenosis of the aqueduct of Sylvius, adducted thumbs, spastic paraparesis and impaired intellectual development.
Identifier: DOID:0070686
Synonyms: HSAS; HSAS1; HYCX; hydrocephalus due to aqueductal stenosis; hydrocephalus due to congenital stenosis of aqueduct of sylvius; hydrocephalus, X-linked
Parent terms: is a congenital hydrocephalus; is a X-linked recessive disease
Evidence codes: IEA electronic annotation

Associated genes (1):
- l1cam (L1 cell adhesion molecule): implicated via orthology, IEA based on L1CAM (Hsa), L1cam (Rno)
